Relations of Homo sapiens MKRN3 in curated interaction databases, through Pathway Commons

MKRN3 interacts with ACOT11 (IntAct/BioGRID) [PMID 32296183]; ADAMTSL4 (IntAct/BioGRID) [PMID 32296183]; ADRA2C (IntAct/BioGRID) [PMID 32296183]; ANKRD11 (IntAct/BioGRID) [PMID 24722188, 32296183]; ANTKMT (IntAct/BioGRID) [PMID 32296183]; APBB2 (IntAct) [PMID 32814053]; APEX2 (IntAct/BioGRID) [PMID 32296183]; AQP1 (IntAct/BioGRID) [PMID 32296183]; ARID5A (IntAct/BioGRID) [PMID 32296183]; ARMC5 (IntAct/BioGRID) [PMID 32296183]; ATOSB (IntAct/BioGRID) [PMID 32296183]; ATXN2 (BioGRID) [PMID 32460013]; ATXN3 (IntAct) [PMID 32814053]; AVPI1 (IntAct/BioGRID) [PMID 32296183]; BATF2 (IntAct/BioGRID) [PMID 32296183]; BCL2L11 (IntAct/BioGRID) [PMID 32296183]; BCLAF1 (BioGRID) [PMID 32460013]; BEX2 (IntAct/BioGRID) [PMID 25416956, 32296183]; BLZF1 (IntAct/BioGRID) [PMID 32296183]; BPIFA1 (IntAct/BioGRID) [PMID 32296183]; C21orf58 (BioGRID) [PMID 32296183]; CCDC120 (IntAct/BioGRID) [PMID 32296183]; CCDC185 (IntAct/BioGRID) [PMID 32296183]; CCDC187 (BioGRID) [PMID 32296183]; CCDC33 (BioGRID) [PMID 32296183].
MKRN3 interacts with CDCA4 (IntAct/BioGRID) [PMID 32296183]; CEP70 (IntAct/BioGRID) [PMID 32296183]; CERCAM (IntAct/BioGRID) [PMID 32296183]; CIMAP1B (IntAct/BioGRID) [PMID 32296183]; CRACR2A (IntAct/BioGRID) [PMID 25416956]; CSDE1 (BioGRID) [PMID 32460013]; CYSRT1 (IntAct/BioGRID) [PMID 32296183]; DDIT4L (IntAct/BioGRID) [PMID 32296183]; DDX39A (BioGRID) [PMID 32393512]; ECM1 (IntAct/BioGRID) [PMID 32296183]; ECSIT (IntAct/BioGRID) [PMID 32296183]; EFEMP1 (IntAct/BioGRID) [PMID 32296183]; ENKD1 (IntAct/BioGRID) [PMID 21516116, 25416956]; ERC1 (BioGRID) [PMID 32460013]; ERCC1 (IntAct/BioGRID) [PMID 25416956]; FAM110A (IntAct/BioGRID) [PMID 25416956, 32296183]; FAM124B (IntAct/BioGRID) [PMID 25416956]; FARS2 (IntAct/BioGRID) [PMID 25416956]; GADD45GIP1 (IntAct/BioGRID) [PMID 32296183]; GATA1 (IntAct/BioGRID) [PMID 32296183]; GEM (IntAct/BioGRID) [PMID 32296183]; GOLGA6A (IntAct/BioGRID) [PMID 32296183]; GRAP2 (IntAct/BioGRID) [PMID 27107012]; GSPT2 (BioGRID) [PMID 33961781]; HCK (IntAct/BioGRID) [PMID 32296183].
MKRN3 interacts with HELZ (BioGRID) [PMID 32460013]; HEXB (IntAct) [PMID 32814053]; HGS (IntAct/BioGRID) [PMID 32296183]; HNRNPC (BioGRID) [PMID 33961781]; HNRNPU (BioGRID) [PMID 34143182]; HOXA1 (IntAct/BioGRID) [PMID 32296183]; HOXD12 (IntAct/BioGRID) [PMID 32296183]; HSF2BP (IntAct/BioGRID) [PMID 32296183]; HSF4 (IntAct/BioGRID) [PMID 32296183]; HUWE1 (BioGRID) [PMID 32460013]; IGF1 (IntAct/BioGRID) [PMID 32296183]; IKZF3 (IntAct/BioGRID) [PMID 32296183]; INO80B (IntAct/BioGRID) [PMID 32296183]; KANK2 (IntAct/BioGRID) [PMID 32296183]; KIF1A (IntAct/BioGRID) [PMID 24722188]; KIF23 (BioGRID) [PMID 31586073]; KIFC3 (IntAct/BioGRID) [PMID 32296183]; KLF1 (IntAct/BioGRID) [PMID 32296183]; KLHL38 (IntAct/BioGRID) [PMID 32296183]; KRT34 (IntAct/BioGRID) [PMID 32296183]; KRT75 (IntAct/BioGRID) [PMID 32296183]; KRT86 (IntAct/BioGRID) [PMID 32296183]; KRTAP19-2 (IntAct/BioGRID) [PMID 32296183]; KRTAP19-6 (IntAct/BioGRID) [PMID 32296183]; KRTAP19-7 (IntAct/BioGRID) [PMID 32296183].
MKRN3 interacts with KRTAP21-2 (IntAct/BioGRID) [PMID 32296183]; KRTAP6-2 (IntAct/BioGRID) [PMID 32296183]; KRTAP7-1 (IntAct/BioGRID) [PMID 32296183]; KRTAP8-1 (IntAct/BioGRID) [PMID 32296183]; LAGE3 (IntAct/BioGRID) [PMID 32296183]; LARP1 (BioGRID) [PMID 32460013]; LARP4B (BioGRID) [PMID 32460013, 33961781]; LASP1 (IntAct/BioGRID) [PMID 32296183]; LRSAM1 (IntAct/BioGRID) [PMID 22493164]; MAGED1 (IntAct/BioGRID) [PMID 32296183]; MBD3 (IntAct/BioGRID) [PMID 32296183, 34692086]; MCCD1 (IntAct/BioGRID) [PMID 32296183]; MDM2 (IntAct/BioGRID) [PMID 22493164]; MDM4 (IntAct/BioGRID) [PMID 22493164, 27107012, 32296183]; MEOX1 (IntAct/BioGRID) [PMID 32296183]; MEOX2 (IntAct/BioGRID) [PMID 25416956]; MGAT5B (BioGRID) [PMID 32296183]; MIA2 (BioGRID) [PMID 33961781]; MIF4GD (IntAct/BioGRID) [PMID 32296183]; MKRN1 (BioGRID) [PMID 32460013]; MKRN2 (BioGRID) [PMID 32460013]; MNAT1 (IntAct/BioGRID) [PMID 22493164]; MORN3 (IntAct/BioGRID) [PMID 32296183]; MOV10 (BioGRID) [PMID 32460013, 34143182]; MRPL38 (IntAct/BioGRID) [PMID 32296183].
MKRN3 interacts with MRPS6 (IntAct/BioGRID) [PMID 25416956]; MSI1 (BioGRID) [PMID 33961781]; MYOZ2 (IntAct/BioGRID) [PMID 32296183]; NABP1 (IntAct/BioGRID) [PMID 25416956]; NDE1 (BioGRID) [PMID 24722188]; NDUFB7 (IntAct/BioGRID) [PMID 32296183]; NKAPD1 (IntAct/BioGRID) [PMID 21516116]; NME4 (IntAct/BioGRID) [PMID 32296183]; ODAD4 (IntAct/BioGRID) [PMID 25416956]; PABPC1 (BioGRID) [PMID 32460013, 33744966, 34143182]; PABPC3 (BioGRID) [PMID 33744966, 34143182]; PABPC4 (BioGRID) [PMID 32460013, 33744966]; PABPN1 (BioGRID) [PMID 32460013]; PEX10 (IntAct/BioGRID) [PMID 22493164]; PEX26 (IntAct) [PMID 32814053]; PEX5 (IntAct/BioGRID) [PMID 25416956]; PKN1 (IntAct/BioGRID) [PMID 32296183]; POLR1C (IntAct/BioGRID) [PMID 27107012, 32296183]; POMC (IntAct/BioGRID) [PMID 32296183]; PRKAA2 (IntAct/BioGRID) [PMID 32296183]; PRPF31 (IntAct/BioGRID) [PMID 25416956, 25910212, 27107012, 32296183]; PRR22 (BioGRID) [PMID 32296183]; PRR35 (IntAct/BioGRID) [PMID 32296183]; PSMA1 (IntAct/BioGRID) [PMID 25416956, 32296183]; PSMB1 (IntAct/BioGRID) [PMID 32296183].
MKRN3 interacts with PTH1R (IntAct/BioGRID) [PMID 32296183]; PTK6 (IntAct/BioGRID) [PMID 32296183]; RASD1 (IntAct/BioGRID) [PMID 32296183]; RBM41 (IntAct/BioGRID) [PMID 25416956]; RBPMS (IntAct/BioGRID) [PMID 27107012]; RBPMS2 (IntAct/BioGRID) [PMID 32296183]; RIBC1 (IntAct/BioGRID) [PMID 32296183]; RNF166 (IntAct/BioGRID) [PMID 22493164]; RNF32 (IntAct/BioGRID) [PMID 22493164]; RNF7 (IntAct/BioGRID) [PMID 22493164]; RSPH1 (IntAct) [PMID 35914814]; RSPO4 (IntAct/BioGRID) [PMID 32296183]; RTP5 (IntAct/BioGRID) [PMID 32296183]; SCNM1 (IntAct/BioGRID) [PMID 25416956, 32296183]; SF1 (IntAct/BioGRID) [PMID 25416956]; SFN (IntAct/BioGRID) [PMID 25416956, 27107012]; SLPI (IntAct/BioGRID) [PMID 32296183]; SMARCD1 (IntAct/BioGRID) [PMID 32296183]; SMYD3 (IntAct/BioGRID) [PMID 32296183]; SNRPC (IntAct/BioGRID) [PMID 32296183]; SON (BioGRID) [PMID 32460013]; SORBS3 (IntAct/BioGRID) [PMID 32296183]; SPATA8 (IntAct/BioGRID) [PMID 32296183]; SPG11 (IntAct); SPMIP5 (IntAct/BioGRID) [PMID 32296183].
MKRN3 interacts with STH (IntAct/BioGRID) [PMID 32296183]; STMN3 (IntAct/BioGRID) [PMID 32296183]; STN1 (IntAct/BioGRID) [PMID 32296183]; STRAP (BioGRID) [PMID 32460013]; SYNGAP1 (IntAct/BioGRID) [PMID 32296183]; TADA2A (IntAct/BioGRID) [PMID 32296183]; TARDBP (IntAct) [PMID 32814053]; TASOR2 (IntAct/BioGRID) [PMID 32296183]; TCEA2 (IntAct/BioGRID) [PMID 25416956]; TCHP (IntAct/BioGRID) [PMID 25416956, 31515488, 32296183]; TCL1B (IntAct/BioGRID) [PMID 32296183]; TENT5B (IntAct/BioGRID) [PMID 32296183]; TFAP2A (IntAct/BioGRID) [PMID 25416956]; TFIP11 (IntAct/BioGRID) [PMID 32296183]; THRAP3 (BioGRID) [PMID 32460013]; TLE5 (IntAct/BioGRID) [PMID 27107012, 32296183]; TPRX1 (IntAct/BioGRID) [PMID 32296183]; TRAF2 (IntAct/BioGRID) [PMID 32296183]; TRIM23 (IntAct/BioGRID) [PMID 22493164]; TRIM31 (IntAct/BioGRID) [PMID 22493164]; TRIM34 (IntAct/BioGRID) [PMID 22493164]; TRIM5 (IntAct/BioGRID) [PMID 22493164]; TRIM65 (IntAct/BioGRID) [PMID 22493164]; TRIM8 (IntAct/BioGRID) [PMID 22493164]; TSG101 (IntAct/BioGRID) [PMID 19549727].
MKRN3 interacts with TSGA10IP (IntAct/BioGRID) [PMID 32296183]; TSPAN31 (BioGRID) [PMID 33961781]; TSPAN4 (IntAct/BioGRID) [PMID 32296183]; TTC23 (IntAct/BioGRID) [PMID 32296183]; TXNDC11 (IntAct/BioGRID) [PMID 32296183]; UBE2D1 (IntAct/BioGRID) [PMID 19549727, 25416956, 33744966, 34692086]; UBE2D2 (IntAct/BioGRID) [PMID 19549727]; UBE2D3 (IntAct/BioGRID) [PMID 19549727]; UBE2D4 (IntAct/BioGRID) [PMID 19549727]; UBE2E1 (IntAct/BioGRID) [PMID 19549727]; UBE2E2 (IntAct/BioGRID) [PMID 19549727]; UBE2E3 (IntAct/BioGRID) [PMID 19549727]; UBE2H (IntAct/BioGRID) [PMID 19549727]; UBE2I (IntAct/BioGRID) [PMID 19549727]; UBE2K (IntAct/BioGRID) [PMID 19549727, 32814053]; UBE2L3 (IntAct/BioGRID) [PMID 19549727]; UBE2N (IntAct/BioGRID) [PMID 19549727]; UBE2U (BioGRID) [PMID 19549727]; UBE2V1 (IntAct/BioGRID) [PMID 19549727]; UBE2V2 (IntAct/BioGRID) [PMID 19549727]; UBE2W (IntAct/BioGRID) [PMID 19549727]; UPF1 (BioGRID) [PMID 32460013, 34143182]; UQCC2 (IntAct/BioGRID) [PMID 32296183]; USHBP1 (IntAct/BioGRID) [PMID 32296183]; VPS9D1 (IntAct/BioGRID) [PMID 32296183].
MKRN3 interacts with WDR25 (IntAct/BioGRID) [PMID 32296183]; WWOX (IntAct/BioGRID) [PMID 32296183]; YPEL3 (BioGRID) [PMID 32296183]; ZBTB42 (IntAct/BioGRID) [PMID 32296183]; ZFC3H1 (IntAct/BioGRID) [PMID 32296183]; ZFP57 (IntAct/BioGRID) [PMID 32296183]; ZIM2 (IntAct/BioGRID) [PMID 32296183]; ZNF34 (BioGRID) [PMID 32296183]; ZNF414 (IntAct/BioGRID) [PMID 32296183]; ZNF587 (IntAct/BioGRID) [PMID 32296183]; ZNF688 (IntAct/BioGRID) [PMID 26871637, 32296183]; ZNF785 (BioGRID) [PMID 26871637, 32296183]; ZNF835 (IntAct/BioGRID) [PMID 32296183].